GO term: glial cell growth
Species: Rattus norvegicus
Database: Gene Ontology annotations
Description: Growth of glial cells, non-neuronal cells that provide support and nutrition, maintain homeostasis, form myelin, and participate in signal transmission in the nervous system.
Identifier: GO:0042065
Parent terms: is a developmental cell growth; part of gliogenesis
Aspect: biological process
Evidence codes: ISO sequence orthology

Genes annotated directly (1):
- Prickle1 (prickle planar cell polarity protein 1): involved in, ISO
